Organism: Schizosaccharomyces pombe
Source: PomBase single-locus phenotype annotations

Genes whose perturbation gives this phenotype (1):
- bub1 (protein kinase Bub1): bub1delta (deletion, microscopy) PMID:19680287

Phenotype: abolished protein localization to kinetochore during mitotic interphase
A cell phenotype observed in the vegetative growth phase of the life cycle in which the localization of a protein to the kinetochore of a chromosome does not occur during interphase of the mitotic cell cycle.
Identifier: FYPO:0007400
Synonyms: abolished protein localisation to kinetochore during interphase during vegetative growth; protein localization to kinetochore abolished during interphase during vegetative growth
Parent terms: is a abnormal protein localization to kinetochore during mitotic interphase
